H3K4me3_H1 Derived Neuronal Progenitor Cultured Cells
Homo sapiens, Harmonizome dataset Roadmap Epigenomics Histone Modification Site Profiles

Set type: histone modification site profile
Association: gene-histone modification site profile associations by modification of histone near gene in cell or tissue
Measurement: histone DNA-binding by ChIP-seq

Genes (2162):
A1BG, AADAT, AAGAB, AAMDC, AAR2, AARD, AARSD1, AASDH, AASDHPPT, ABAT, ABCA1, ABCA5, ABCB4, ABCB6, ABCB7, ABCB8, ABCC10, ABCC4, ABCD3, ABCE1, ABCG2, ABHD10, ABHD13, ABHD14A, ABHD14A-ACY1,
ABHD14B, ABHD17B, ABHD6, ABHD8, ABI1, ABL1, ABL2, ABRACL, ABRAXAS1, ABTB2, ACAA2, ACACA, ACAD10, ACAD11, ACAD8, ACADL, ACADM, ACADS, ACADSB, ACAN, ACAP3, ACAT1, ACAT2, ACBD3, ACBD4,
ACBD5, ACBD6, ACCSL, ACD, ACER2, ACER3, ACKR3, ACOT1, ACOT12, ACOT13, ACOX1, ACOX3, ACOXL, ACP2, ACP6, ACRBP, ACSL1, ACSS2, ACSS3, ACTA2, ACTG2, ACTL6A, ACTN2, ACTR10, ACTR2,
ACTR3, ACVR1, ACVR1B, ACVR1C, ACVR2A, ACVR2B, ACVRL1, ACY1, ACYP1, ADAM10, ADAM15, ADAM17, ADAM18, ADAM19, ADAM23, ADAM32, ADAM9, ADAMTS12, ADAMTS14, ADAMTS15, ADAMTS16, ADAMTS18, ADAMTS20, ADAMTS3, ADAMTS6,
ADAMTS9-AS2, ADAMTSL1, ADAP2, ADAT2, ADAT3, ADCK1, ADCK2, ADCY3, ADCY4, ADCY5, ADCY8, ADD1, ADD2, ADGB, ADGRA1, ADGRD2, ADGRE5, ADGRF3, ADGRG6, ADGRL4, ADGRV1, ADH5, ADI1, ADIPOR1, ADIPOR2,
ADK, ADM2, ADNP2, ADO, ADORA2B, ADPGK, ADPRH, ADPRM, ADRA1A, ADRA1B, ADRA1D, ADRB1, ADRM1, ADSL, ADSS1, AFG3L1P, AFG3L2, AFTPH, AGAP1, AGBL2, AGBL3, AGBL4, AGBL5, AGFG1, AGFG2,
AGGF1, AGL, AGO1, AGO2, AGO3, AGO4, AGPAT3, AGPAT4, AGPAT5, AGPS, AGTPBP1, AGTR1, AHCTF1, AHCYL2, AHI1, AHSA1, AHSA2P, AIDA, AIG1, AIMP2, AK5, AK7, AK8, AK9, AKAIN1,
AKAP1, AKAP10, AKAP11, AKAP13, AKAP5, AKAP7, AKAP8, AKAP9, AKIP1, AKT1S1, ALAS1, ALDH18A1, ALDH1A2, ALDH1L1, ALDH1L2, ALDH3A2, ALDH4A1, ALDH6A1, ALDH9A1, ALG1, ALG10B, ALG14, ALG2, ALG6, ALG8,
ALK, ALKBH1, ALKBH3, ALKBH4, ALOX12, ALOX15, ALPG, ALS2, ALX3, AMACR, AMDHD1, AMDHD2, AMER1, AMFR, AMIGO3, AMMECR1L, AMN1, AMOT, AMOTL1, AMZ2, AMZ2P1, ANAPC1, ANAPC10, ANAPC16, ANGEL1,
ANGEL2, ANGPTL4, ANK2, ANK3, ANKH, ANKHD1, ANKHD1-EIF4EBP3, ANKIB1, ANKMY2, ANKRA2, ANKRD11, ANKRD12, ANKRD13D, ANKRD16, ANKRD17, ANKRD18B, ANKRD2, ANKRD24, ANKRD26, ANKRD27, ANKRD28, ANKRD29, ANKRD31, ANKRD33, ANKRD35,
ANKRD36, ANKRD36B, ANKRD37, ANKRD40, ANKRD42, ANKRD44, ANKRD45, ANKRD49, ANKRD50, ANKRD54, ANKS1B, ANLN, ANO10, ANO5, ANO6, ANOS1, ANP32B, ANPEP, ANTXR1, ANXA11, ANXA2, ANXA2R, ANXA3, ANXA5, ANXA7,
AOPEP, AOX1, AP1AR, AP1B1, AP1B1P1, AP1S2, AP1S3, AP2B1, AP3B1, AP3D1, AP3M1, AP3M2, AP3S1, AP4B1, AP4E1, AP5M1, AP5S1, AP5Z1, APAF1, APBA1, APBA3, APBB1IP, APC, APEX2, APH1B,
APIP, APLF, APLN, APLP2, APOA1, APOBEC3C, APOBEC3F, APOE, APOL1, APOM, APOO, APPBP2, APPL1, AQP11, AQR, ARAP1, ARAP2, ARB2A, ARC, AREL1, ARF3, ARF4, ARF6, ARFGEF3, ARFIP1,
ARFRP1, ARG2, ARHGAP10, ARHGAP11A, ARHGAP12, ARHGAP18, ARHGAP22, ARHGAP24, ARHGAP26, ARHGAP31, ARHGAP36, ARHGAP42, ARHGAP44, ARHGAP5, ARHGAP6, ARHGEF1, ARHGEF10L, ARHGEF12, ARHGEF18, ARHGEF28, ARHGEF3, ARHGEF37, ARHGEF4, ARHGEF40, ARID4A,
ARID4B, ARIH1, ARIH2, ARIH2OS, ARK2N, ARL1, ARL15, ARL16, ARL2, ARL2-SNX15, ARL2BP, ARL3, ARL4A, ARL4C, ARL5A, ARL5C, ARL6, ARL6IP1, ARL6IP6, ARMC10, ARMC3, ARMC6, ARMC7, ARMC8, ARMCX4,
ARMH3, ARMH4, ARMS2, ARNT, ARPC1A, ARPC1B, ARPC3, ARPC5, ARPIN, ARPIN-AP3S2, ARPP19, ARRDC1, ARRDC3, ARRDC4, ARSJ, ARSK, ART5, ARTN, ARVCF, ASAH2B, ASAP3, ASB13, ASB16-AS1, ASB6, ASB7,
ASB8, ASCC2, ASCC3, ASF1A, ASF1B, ASH1L, ASH2L, ASIC1, ASIC2, ASL, ASNS, ASPH, ASPM, ASPSCR1, ASRGL1, ASTE1, ASXL2, ASXL3, ATAD1, ATAD2B, ATAD3A, ATE1, ATF2, ATF6, ATF6B,
ATF7, ATF7IP2, ATG10, ATG12, ATG13, ATG14, ATG2A, ATG2B, ATG3, ATG4A, ATG4B, ATG4C, ATG5, ATG7, ATIC, ATL2, ATM, ATOH1, ATOX1, ATP10A, ATP10D, ATP11B, ATP13A2, ATP1A1-AS1, ATP1A2,
ATP1A3, ATP1B1, ATP1B3, ATP2A2, ATP5F1A, ATP5F1C, ATP5MC1, ATP5MC2, ATP5MC3, ATP5MJ, ATP5PB, ATP5PF, ATP5PO, ATP6AP1, ATP6AP2, ATP6V0A1, ATP6V0A2, ATP6V1B2, ATP6V1C2, ATP6V1D, ATP6V1G1, ATP6V1H, ATP7A, ATP7B, ATP8B1,
ATP8B3, ATP8B5P, ATP9A, ATPAF2, ATPSCKMT, ATR, ATRN, ATRNL1, ATRX, ATXN1, ATXN2, ATXN7L1, AUH, AUNIP, AURKA, AUTS2, AVEN, AVPI1, AVPR1B, AXDND1, AXIN1, AZIN1, B3GALNT2, B3GALT5-AS1, B3GALT6,
B3GAT2, B4GALNT3, B4GALT1, B4GALT4, B4GALT5, B4GALT6, B9D2, BAALC, BAALC-AS2, BABAM1, BABAM2, BACE1, BACH2, BAG1, BAG2, BAG4, BAIAP2L1, BAIAP2L2, BAMBI, BANK1, BARD1, BASP1, BATF3, BAZ1B, BBIP1,
BBOF1, BBS10, BBS2, BBS4, BBS5, BBS9, BCAP29, BCAS2, BCAS3, BCAS4, BCCIP, BCDIN3D, BCKDHB, BCL2, BCL2L13, BCL9, BCO2, BCR, BDNF-AS, BEAN1, BEND5, BEND6, BET1, BET1L, BEX2,
BHMT2, BICC1, BICD1, BIK, BIRC2, BIRC3, BKGD, BLM, BLMH, BLOC1S2, BLOC1S4, BLOC1S5, BLOC1S5-TXNDC5, BLOC1S6, BLVRA, BLZF1, BMAL1, BMAL2, BMERB1, BMP2K, BMP3, BMP8B, BMPR1A, BMPR2, BNC1,
BNC2, BNIP3, BNIP3L, BOC, BOD1L1, BOK-AS1, BOLA1, BOLL, BORA, BPGM, BPHL, BPNT1, BRAF, BRAP, BRCA1, BRCA2, BRCC3, BRD1, BRD3, BRD9, BRF2, BRIP1, BRIX1, BRME1, BRMS1,
BROX, BRWD1, BSDC1, BSN, BSN-DT, BTAF1, BTBD1, BTBD10, BTBD2, BTBD8, BTBD9, BTD, BTF3, BTG3, BTG4, BTN1A1, BTN3A1, BTN3A2, BTRC, BUB1, BUD13, BUD31, BYSL, BZW1, C10orf53,
C10orf88, C11orf58, C11orf65, C11orf71, C11orf91, C12orf60, C14orf39, C15orf40, C15orf61, C15orf62, C16orf46, C16orf78, C17orf100, C17orf75, C19orf12, C19orf25, C19orf44, C19orf47, C1D, C1GALT1, C1GALT1C1, C1orf21, C1orf220, C1orf52, C1orf94,
C1QBP, C1QL1, C1QL2, C1QL3, C1QTNF2, C1QTNF4, C1QTNF6, C1RL, C21orf58, C21orf91, C22orf23, C22orf39, C2CD3, C2CD4C, C2CD5, C2orf15, C2orf69, C2orf72, C3orf38, C3orf52, C3orf70, C3orf80, C4orf33, C4orf46, C5orf22,
C5orf34, C5orf52, C7orf25, C7orf57, C8orf33, C8orf44, C8orf44-SGK3, C8orf48, C9orf40, C9orf43, C9orf72, C9orf78, C9orf85, CA11, CA13, CA14, CA3, CA4, CA5B, CA8, CAAP1, CAB39, CAB39L, CABCOCO1, CABIN1,
CABP5, CABYR, CACNA1B, CACNA1D, CACNA1H, CACNA2D1, CACNB2, CACNB4, CACTIN, CADPS, CADPS2, CAGE1, CALCA, CALM3, CALR3, CALU, CAMK1, CAMK1D, CAMK2D, CAMK2N1, CAMK4, CAMKMT, CAMLG, CAMSAP3, CAMTA2,
CAND1, CAP2, CAPN15, CAPN5, CAPN7, CAPRIN1, CAPS, CAPS2, CAPZA1, CAPZB, CARD11, CARD19, CARD8, CARF, CARM1, CARNMT1, CARS1, CARS2, CARTPT, CASC2, CASC3, CASD1, CASK, CASKIN1, CASP3,
CASP6, CASP9, CATSPER2P1, CATSPER4, CATSPERE, CAV2, CBFA2T2, CBFB, CBL, CBLL1, CBLN4, CBR4, CBX1, CBX3, CBX3P2, CBX5, CBX6, CBX7, CC2D1A, CC2D1B, CCAR1, CCDC121, CCDC122, CCDC124, CCDC126,
CCDC13, CCDC134, CCDC137, CCDC138, CCDC14, CCDC146, CCDC15, CCDC152, CCDC167, CCDC169, CCDC169-SOHLH2, CCDC170, CCDC171, CCDC175, CCDC178, CCDC18, CCDC180, CCDC181, CCDC28A, CCDC28B, CCDC34, CCDC39, CCDC43, CCDC50, CCDC51,
CCDC59, CCDC6, CCDC62, CCDC66, CCDC68, CCDC7, CCDC77, CCDC81, CCDC82, CCDC83, CCDC88A, CCDC93, CCKBR, CCL17, CCM2, CCNA1, CCNB2, CCNC, CCND2, CCND3, CCNDBP1, CCNE1, CCNE2, CCNK, CCNQ,
CCNT2, CCNYL1, CCPG1, CCSER1, CCSER2, CCT3, CCT5, CCT6A, CCT6A2P, CCT6A3P, CCT6B, CCT7, CD109, CD164, CD177, CD200, CD24, CD274, CD302, CD38, CD58, CD7, CD8A, CD99L2, CD99P1,
CDADC1, CDC123, CDC14A, CDC14B, CDC23, CDC25C, CDC26, CDC27, CDC34, CDC37, CDC37L1, CDC40, CDC42, CDC42BPA, CDC42BPB, CDC42SE2, CDC5L, CDC6, CDC7, CDC73, CDCA4, CDCP1, CDH10, CDH11, CDH18,
CDH3, CDH6, CDH9, CDIN1, CDK1, CDK11A, CDK11B, CDK16, CDK19, CDK5R1, CDK7, CDK8, CDKL2, CDKL5, CDKN1B, CDKN2B, CDKN2B-AS1, CDNF, CDON, CDPF1, CDR2, CDRT15P3, CDS1, CDS2, CDYL2,
CEBPD, CEBPZ, CECR3, CELF1, CELF6, CENATAC, CEND1, CENPBD1P, CENPC, CENPE, CENPH, CENPK, CENPL, CENPO, CENPP, CENPQ, CENPS, CENPS-CORT, CEP112, CEP126, CEP131, CEP135, CEP152, CEP162, CEP170,
CEP19, CEP250, CEP290, CEP295, CEP350, CEP41, CEP44, CEP57, CEP57L1, CEP68, CEP70, CEP76, CEP78, CEP83, CEP97, CERKL, CERS5, CES1, CES3, CETN1, CETN3, CFAP161, CFAP20, CFAP206, CFAP20DC,
CFAP210, CFAP221, CFAP298, CFAP300, CFAP36, CFAP410, CFAP418, CFAP47, CFAP52, CFAP58, CFAP61, CFAP69, CFAP70, CFAP90, CFAP95, CFAP97, CFDP1, CFL1P1, CFL2, CFTR, CGGBP1, CGREF1, CGRRF1, CH25H, CHAC2,
CHAF1B, CHAMP1, CHCHD1, CHCHD3, CHCHD5, CHCHD6, CHCT1, CHD1L, CHD2, CHD5, CHD6, CHD8, CHERP, CHFR, CHGA, CHGB, CHIC1, CHIC2, CHKB, CHKB-CPT1B, CHLSN, CHM, CHMP2B, CHMP3, CHMP4A,
CHMP4C, CHMP5, CHMP6, CHN2, CHORDC1, CHPT1, CHRAC1, CHRDL1, CHRNA5, CHRNA7, CHRNB4, CHST10, CHST11, CHST15, CHST6, CHST9, CHSY3, CHTF18, CHTF8, CIB1, CIC, CIDECP1, CIMIP6, CINP, CIPC,
CIRSR, CISD2, CIT, CIZ1, CKAP2L, CKAP4, CKAP5, CLASP1, CLCF1, CLCN2, CLCN3, CLCN5, CLDN1, CLDN23, CLDN3, CLDND1, CLEC2L, CLGN, CLHC1, CLIC4, CLIC6, CLIP2, CLK1, CLK4, CLMP,
CLNS1A, CLOCK, CLSTN1, CLSTN2, CLTB, CLTC, CLU, CLUL1, CLXN, CMBL, CMC1, CMC2, CMC4, CMPK1, CMSS1, CMTM2, CMTM4, CMTM7, CMTM8, CMTR1, CMTR2, CNBP, CNDP2, CNEP1R1, CNIH1,
CNIH3, CNKSR2, CNN3, CNOT1, CNOT10, CNOT4, CNOT6L, CNOT7, CNPY1, CNPY4, CNRIP1, CNST, CNTLN, CNTN4, CNTN5, CNTN6, CNTNAP1, CNTNAP2, CNTNAP5, COA1, COA4, COA5, COA6, COBLL1, COCH,
COG3, COG4, COG7, COG8, COL11A1, COL12A1, COL14A1, COL15A1, COL21A1, COL22A1, COL25A1, COL4A3, COL4A4, COL4A5, COL4A6, COL6A1, COL6A4P1, COL6A5, COL9A3, COLCA1, COLEC12, COLGALT1, COMMD1, COMMD10, COMMD2,
COMMD3, COMMD3-BMI1, COMMD7, COMMD8, COMMD9, COMT, COPB1, COPB2, COPE, COPG1, COPG2, COPS2, COPS3, COPS4, COPS7A, COPZ1, COQ10B, COQ3, COQ5, COQ6, COQ7, CORIN, CORO1A, CORO1C, CORO2B,
COX10, COX11, COX15, COX16, COX17, COX18, COX20, COX4I1, COX5A, COX5B, COX7A2, CPD, CPEB4, CPED1, CPLANE1, CPNE1, CPNE2, CPNE8, CPNE9, CPOX, CPQ, CPSF1, CPSF2, CPSF4, CPSF7,
CPT1A, CPXM2, CR1, CR1L, CRABP2, CRACR2A, CRBN, CREB1, CREB3L1, CREB3L3, CREB3L4, CREBL2, CREG1, CREG2, CRELD1, CRHBP, CRIM1, CRIPT, CRISPLD1, CRISPLD2, CRK, CRKL, CRLS1, CROT, CRTC1,
CRTC3, CRY2, CRYBB1, CRYBB2P1, CRYL1, CRYZ, CS, CSDC2, CSE1L, CSGALNACT2, CSMD1, CSNK1A1, CSNK1G1, CSNK2A1, CSRNP2, CST11, CST5, CSTF1, CSTF2, CSTPP1, CT62, CTBP2, CTBS, CTC1, CTCF,
CTDSP1, CTDSPL, CTDSPL2, CTHRC1, CTNNA2, CTNNAL1, CTNNB1, CTNNBIP1, CTNNBL1, CTR9, CTSC, CTSO, CTSZ, CTTNBP2NL, CTXN2, CUEDC1, CUL1, CUL4A, CUL9, CWC15, CWC22, CWF19L1, CWF19L2, CWH43, CX3CR1,
CXCL1, CXCL2, CXCL3, CXCL6, CXCR2, CXorf38, CXXC4, CYB561, CYB5A, CYB5B, CYB5R1, CYB5R5, CYBA, CYCS, CYFIP1, CYLD, CYP1B1, CYP24A1, CYP26B1, CYP27A1, CYP2J2, CYP2U1, CYP39A1, CYP46A1, CYP4B1,
CYP4F22, CYP4F3, CYP51A1, CYP7B1, CYRIB, CYSTM1, CYTH3, CYYR1, D2HGDH, DAAM2, DAB1, DAB2, DACH2, DACT1, DACT3, DAPK2, DARS1, DARS2, DAW1, DBH, DBX2, DCAF10, DCAF12, DCAF12L2, DCAF15,
DCAF16, DCAF4, DCAF4L2, DCAF5, DCAF6, DCAF8, DCAKD, DCBLD1, DCBLD2, DCDC1, DCHS1, DCK, DCLRE1B, DCP1A, DCP1B, DCPH1, DCTD, DCTN1, DCTN4, DCTN5, DCTN6, DCUN1D1, DCUN1D2, DCUN1D3, DDB2,
DDHD2, DDI2, DDIAS, DDIT4L, DDOST, DDX10, DDX11, DDX11L2, DDX18, DDX19A, DDX20, DDX21, DDX23, DDX31, DDX39A, DDX42, DDX46, DDX49, DDX5, DDX50, DDX52, DDX54, DDX55, DDX59, DDX6,
DDX60, DDX60L, DEAF1, DECR1, DEDD, DEGS2, DEK, DEMA1, DENND1A, DENND1B, DENND2C, DENND4A, DENND5B, DENND6A, DEPDC1, DEPDC1B, DEPDC4, DEPDC7, DERA, DERL1, DERL2, DERL3, DESI1, DET1, DEUP1,
DEXI, DGCR2, DGCR6, DGKE, DGKH, DGKK, DGKQ, DGUOK, DHCR7, DHFR, DHFR2, DHRS4L1, DHRS7B, DHRS7C, DHTKD1, DHX15, DHX29, DHX35, DHX36, DHX37, DHX40, DHX57, DHX8, DHX9, DIAPH3,
DIMT1, DIP2C, DIPK1A, DIPK1C, DIRAS2, DIRAS3, DIS3, DIS3L2, DISC1, DISP1, DISP2, DKC1, DKK1, DLEC1, DLEU2, DLG1, DLG5, DLGAP5, DLL3, DLX1, DMAC2L, DMC1, DMGDH, DMRT1, DMTF1,
DMXL1, DMXL2, DNAAF1, DNAAF19, DNAAF4-CCPG1, DNAAF9, DNAH10, DNAH11, DNAH14, DNAH3, DNAH6, DNAH7, DNAH9, DNAI7, DNAJA1, DNAJA2, DNAJB12, DNAJB6, DNAJB9, DNAJC10, DNAJC11, DNAJC13, DNAJC17, DNAJC18, DNAJC19,
DNAJC21, DNAJC24, DNAJC25, DNAJC25-GNG10, DNAJC27, DNAJC27-AS1, DNAJC28, DNAJC3, DNAJC5, DNAJC9-AS1, DNAL1, DNASE1L1, DNASE1L2, DNASE2, DNER, DNLZ, DNM2, DNM3, DNMBP, DNPH1, DNTTIP2, DOC2GP, DOCK1, DOCK10, DOCK11,
DOCK2, DOCK5, DOCK6, DOCK7, DOCK8, DOK5, DPAGT1, DPH1, DPH3, DPM1, DPM3, DPP4, DPP6, DPP8, DPP9, DPY19L2, DPY19L2P2, DPY19L2P4, DPY19L3, DPY19L4, DPY30, DPYD, DPYS, DPYSL5, DRAM2,
DRC1, DRC8, DRD1, DRD2, DRD5, DRG2, DROSHA, DSC3, DSCC1, DSCR9, DSEL, DSG2, DSN1, DSP, DTD1, DTD2, DTL, DTNBP1, DTWD1, DTWD2, DTX3L, DTYMK, DUOXA1, DUS4L, DUSP11,
DUSP12, DUSP14, DUSP16, DUSP18, DUSP29, DUSP5, DUSP6, DUSP8, DXO, DYDC1, DYDC2, DYM, DYNC1H1, DYNC1I2, DYNC1LI1, DYNC2H1, DYNC2LI1, DYNLRB1, DYNLRB2, DYNLT1, DYNLT3, DYRK1A, DYRK3, DZANK1, DZIP1L,
DZIP3, E2F1, E2F7, EAF1, EAF2, EAPP, EBAG9, EBF3, EBI3, EBP, ECD, ECE2, ECH1, ECHDC1, ECI1, ECRG4, ECSIT, ECT2L, EDEM2, EDEM3, EDNRA, EDRF1, EEA1, EEF1B2, EEF2KMT,
EEFSEC, EEIG1, EEIG2, EFCAB12, EFCAB13, EFCAB14, EFCAB6, EFCAB7, EFHC1, EFHC2, EFHD1, EFL1, EFNA2, EFNA5, EFR3A, EFTUD2, EGFEM1P, EGFL6, EGFR, EGR3, EID1, EID3, EIF1AY, EIF1B, EIF2A,
EIF2AK3, EIF2AK4, EIF2B1, EIF2B2, EIF2B5, EIF2D, EIF2S3, EIF3A, EIF3B, EIF3E, EIF3I, EIF3J, EIF3K, EIF3L, EIF3M, EIF4A2, EIF4B, EIF4G2, EIF4H, EIF5A2, EIF6, ELAC1, ELAVL1, ELAVL4, ELF3,
ELL, ELMO2, ELMO3, ELMOD1, ELMOD2, ELMOD3, ELOVL2, ELP3, ELP4, EMB, EMC2, EMC3, EMC4, EMC7, EMC8, EME1, EMILIN1, EMILIN2, EML4, EML5, EMSY, ENAH, ENDOD1, ENHO, ENO1,
ENO1-AS1, ENO4, ENOPH1, ENOSF1, ENOX1, ENOX2, ENPP1, ENPP2, ENPP4, ENPP5, ENSA, ENTPD3, ENTPD4, ENTPD5, ENTPD8, ENTREP2, ENY2, EOGT, EOLA1, EOMES, EP300, EPAS1, EPB41L2, EPB41L4A, EPB41L4A-AS1,
EPC1, EPC2, EPDR1, EPG5, EPHA3, EPHA6, EPHB2, EPHX4, EPM2AIP1, EPO, EPRS1, EPS15L1, EPS8, ERAL1, ERAP1, ERBB3, ERBIN, ERC1, ERCC6, ERCC6L, ERCC6L2, ERCC8, EREG, ERG28, ERGIC2,
ERH, ERI1, ERI3, ERICH3, ERICH5, ERICH6, ERLEC1, ERLIN1, ERMAP, ERMARD, ERMP1, ERN1, ERO1A, ERO1B, ERP44, ERRFI1, ERV3-1, ERVFRD-1, ERVK13-1, ESF1, ESR2, ESRP1, ESRRA, ESRRG, ETAA1,
ETF1, ETFA, ETFDH, ETNK1, ETV3, ETV6, ETV7, EVA1C, EVC2, EVI5L, EVX2, EXD1, EXD2, EXD3, EXO1, EXO5, EXOC1, EXOC2, EXOC3, EXOC3-AS1, EXOC4, EXOC5, EXOC8, EXOG, EXOSC3,
EXOSC5, EXOSC7, EXOSC9, EXT2, EXTL1, EYA1, EYA2, EZH1, EZH2, F10, F13A1, F3, F5, FA2H, FAAH, FAAP100, FABP1, FABP3, FABP5, FADS3, FAF2, FAH, FAHD2A, FAIM, FAM111A,
FAM111B, FAM114A1, FAM120A, FAM120A2P, FAM124A, FAM135A, FAM135B, FAM13B, FAM13C, FAM149A, FAM149B1, FAM151B, FAM156A, FAM161A, FAM162A, FAM168B, FAM171A1, FAM171B, FAM181B, FAM184B, FAM185A, FAM201A, FAM204A, FAM20B, FAM216A,
FAM217A, FAM217B, FAM218A, FAM219A, FAM221A, FAM222A, FAM227B, FAM229B, FAM241A, FAM241B, FAM24B, FAM24B-CUZD1, FAM3A, FAM3C, FAM47E-STBD1, FAM50B, FAM53A, FAM66C, FAM76A, FAM76B, FAM78B, FAM81A, FAM86C1P, FAM86C2P, FAM86DP,
FAM86EP, FAM86FP, FAM89A, FAM8A1, FAM91A1, FAN1, FANCA, FANCB, FANCC, FANCD2, FANCE, FANCI, FANCL, FAR1, FARP1, FARP2, FARS2, FARSB, FAS, FASTKD3, FAT4, FAXC, FBF1, FBH1, FBL,
FBLN2, FBLN5, FBN2, FBP1, FBRSL1, FBXL12, FBXL13, FBXL17, FBXL2, FBXL20, FBXL21P, FBXL3, FBXL5, FBXL6, FBXO10, FBXO11, FBXO17, FBXO22, FBXO25, FBXO30, FBXO31, FBXO32, FBXO33, FBXO38, FBXO39,
FBXO4, FBXO42, FBXO45, FBXO48, FBXO5, FBXO7, FBXO8, FBXW11, FBXW2, FBXW4, FBXW4P1, FBXW8, FCER1G, FCF1, FCGBP, FCHO2, FCHSD1, FCHSD2, FCSK, FDXACB1, FDXR, FECH, FEM1B, FEM1C, FER1L5,
FERMT2, FERRY3, FEZ1, FGD2, FGD6, FGF10, FGF12, FGF20, FGF22, FGF5, FGFR1OP2, FGGY, FGR, FHAD1, FHIP1B, FHIP2A, FHIP2B, FHIT, FHOD3, FIBCD1, FIG4, FIGN, FIGNL1, FIP1L1, FIRRM,
FITM1, FKBP10, FKBP15, FKBP9, FKTN, FLCN, FLJ30679, FLJ36000, FLJ37035, FLJ44511, FLT1, FLT3, FLT3LG, FLVCR1, FLVCR1-DT, FLVCR2, FLYWCH2, FMC1, FMR1, FN1, FN3K, FNBP1, FNBP1L, FNBP4, FNDC3A,
FNDC4, FNIP1, FNIP2, FNTA, FOLH1, FOS, FOXA1, FOXA3, FOXB2, FOXC2, FOXD1, FOXE3, FOXG1, FOXI3, FOXN2, FOXO4, FOXQ1, FPGT, FPGT-TNNI3K, FRA10AC1, FRAS1, FREM3, FRMD3, FRMD6-AS1, FRMPD1,
FRMPD4, FRY, FRYL, FRZB, FSAF1, FSBP, FSIP1, FSIP2, FSTL1, FSTL5, FTCDNL1, FTLP10, FTMT, FTO, FTSJ1, FTSJ3, FUBP3, FUNDC1, FUNDC2P2, FURIN, FUT6, FUT9, FXR2, FXYD5, FYCO1,
FZD10, FZD3, FZD4, FZD8, G0S2, G2E3, G3BP2, G6PD, GAB1, GAB2, GABBR2, GABPA, GABPB1-IT1, GABRA2, GABRA3, GABRB3, GABRE, GABRG2, GABRG3, GABRQ, GAD1, GADD45G, GADL1, GOLM2, GON7,
GPAT3, GPAT4, GRK3, HAPSTR1, HDHD5-AS1, HDIP1, HIKESHI, HOATZ, HPF1, HYCC2, IFT38, INKA2, INSYN2A, INSYN2B, INTS13, INTS15, JHY, KICS2, KNL1, KPLCE, LINC01621, LINC02716, LINC02897, LRRC8C-DT, LTAP1,
LY6S-AS1, MAB21L4, MAIP1, MCRIP1, MCUB, MEIOC, MICOS13, MIGA1, MIGA2, MIMS1, MINDY3, MIR4453HG, MISO1, MOSMO, MRM2, MTNAP1, MTRES1, MTRFR, NALF1, NALF2, NAXD, NDUFAF8, NKAPD1, NOCT, ODAD2,
PABIR1, PAK6-AS1, PALM2AKAP2, PCOTH, PEX39, PGCKA1, PHAF1, POFUT4, POLR1G, POPDC1, POU2AF3, PRXL2B, PRXL2C, PSME3IP1, PVALEF, QNG1, QTGAL, RAB5IF, RAMAC, RBIS, RETREG1, RETREG3, REX1BD, RFLNB, RIMOC1,
RIPOR2, RLIG1, RMP64, RPP38-DT, RTL8A, RTRAF, SACK1B, SAMTOR, SELENOI, SHISAL2A, SHLD1, SHLD2, SIRAL1, SIRAL2, SLF1, SLIRP-OT1, SMIM29, SNHG28, SPACA9, SPEN-AS1, SPMIP4, STMP1, STUM, SVBP, TAFA4,
TAFA5, TASOR, TASOR2, TEDC2, TENT5A, TENT5C, TENT5D, TERB1, TEX55, TEX56P, TIMM29, TLE5, TMEM250, TMEM266, TMEM267, TOP6BL, TRMO, TSLIG2, TSLIG3A, TWNK, UQCC6, UTP25, UTP4, VCF1, VCF2,
VPS26C, VPS35L, VPS50, WASHC2A, WASHC2C, WASHC3, YJU2B, ZBED11, ZNF22-AS1, ZNG1B, ZNG1C, ZNG1E
